Organism: Homo sapiens
Source: miEAA, NPInter mature

microRNAs (15):
hsa-miR-1246 hsa-miR-127-3p hsa-miR-1290 hsa-miR-185-3p hsa-miR-188-3p hsa-miR-3154 hsa-miR-3167 hsa-miR-3184-3p hsa-miR-342-3p hsa-miR-34a-3p hsa-miR-4306 hsa-miR-4644 hsa-miR-506-3p hsa-miR-671-3p hsa-miR-876-3p

microRNA set: ZSCAN29
